Organism: Mus musculus
Source: Gene Ontology annotations
Aspect: molecular function
Evidence codes: IBA biological aspect of ancestor; IDA direct assay; IEA electronic annotation; IMP mutant phenotype; ISO sequence orthology; ISS sequence or structural similarity

Genes annotated directly (26):
- Zfyve1 (zinc finger, FYVE domain containing 1): enables, IBA; IEA; ISO
- Vps36 (vacuolar protein sorting 36): enables, IEA
- Bbs5 (Bardet-Biedl syndrome 5): enables, IBA; IEA; ISO
- Snx20 (sorting nexin 20): enables, IDA PMID:25882846; IEA
- Snx21 (sorting nexin family member 21): enables, IDA PMID:25882846; IEA
- Sestd1 (SEC14 and spectrin domains 1): enables, IBA; IEA; ISO
- Vps13b (vacuolar protein sorting 13B): enables, IDA PMID:30962439
- Pla2g4e (phospholipase A2, group IVE): enables, IDA PMID:24413173
- Wipi2 (WD repeat domain, phosphoinositide interacting 2): enables, IDA PMID:24954904; ISS; IBA; IEA; 1 more
- Snx12 (sorting nexin 12): enables, IBA
- Atg2a (autophagy related 2A): enables, IBA
- Snx3 (sorting nexin 3): enables, IDA PMID:19576982; ISS; IBA; ISO
- Snx13 (sorting nexin 13): enables, IEA
- Sh3pxd2b (SH3 and PX domains 2B): enables, IMP PMID:18959745; IEA
- Plek2 (pleckstrin 2): enables, IDA PMID:17008542
- Sh3pxd2a (SH3 and PX domains 2A): enables, IMP PMID:12615925; IEA
- Dennd1a (DENN domain containing 1A): enables, IDA PMID:20159556
- Rs1 (retinoschisis (X-linked, juvenile) 1 (human)): enables, IDA PMID:17325137
- Plekha4 (pleckstrin homology domain containing A4): enables, IBA; ISO
- Plekha5 (pleckstrin homology domain containing A5): enables, IDA PMID:22037487; IBA
- Washc2 (WASH complex subunit 2): enables, ISO
- Snx27 (sorting nexin family member 27): enables, IEA; ISS; ISO
- Snx19 (sorting nexin 19): enables, IDA PMID:25148684
- Atg2b (autophagy related 2B): enables, IBA
- Snx24 (sorting nexing 24): enables, IDA PMID:19576982
- Zfyve26 (zinc finger, FYVE domain containing 26): enables, IEA; ISS; IBA; ISO

Genes annotated directly: enables, ISS; IEA; ISO (8):
- Jph2 (junctophilin 2)
- Dab2ip (disabled 2 interacting protein)
- Zfyve28 (zinc finger, FYVE domain containing 28)
- Phlda3 (pleckstrin homology like domain, family A, member 3)
- Ncf4 (neutrophil cytosolic factor 4)
- Obscn (obscurin, cytoskeletal calmodulin and titin-interacting RhoGEF)
- Rbsn (rabenosyn, RAB effector)
- Pla2g4a (phospholipase A2, group IVA (cytosolic, calcium-dependent))

Genes annotated directly: enables, ISS; ISO (4):
Rubcnl, Sap30l, Kif16b, Pard3

Genes annotated directly: enables, IEA; ISO (4):
Hip1, Lancl2, Plcz1, Plekhf1

Genes annotated directly: enables, ISS; IBA; IEA; ISO (7):
- Rufy4 (RUN and FYVE domain containing 4)
- Snx4 (sorting nexin 4)
- Tecpr1 (tectonin beta-propeller repeat containing 1)
- Wdr45 (WD repeat domain 45)
- Wdr45b (WD repeat domain 45B)
- Wipi1 (WD repeat domain, phosphoinositide interacting 1)
- Zfyve19 (zinc finger, FYVE domain containing 19)

GO term: phosphatidylinositol-3-phosphate binding
Binding to phosphatidylinositol-3-phosphate, a derivative of phosphatidylinositol in which the inositol ring is phosphorylated at the 3' position.
Identifier: GO:0032266
Synonyms: phosphatidylinositol 3-phosphate binding; PtdIns-3-P binding
Parent terms: is a phosphatidylinositol phosphate binding
